Organism: Xenopus tropicalis
Source: Gene Ontology annotations
Aspect: molecular function
Evidence codes: IBA biological aspect of ancestor

Genes annotated directly (1):
- tdp1: enables, IBA

GO term: 3'-tyrosyl-DNA phosphodiesterase activity
Catalysis of the hydrolysis of 3'-phosphotyrosyl groups formed as covalent intermediates (in DNA backbone breakage) between DNA topoisomerase I and DNA.
Identifier: GO:0017005
Parent terms: is a tyrosyl-DNA phosphodiesterase activity
